microRNA set: AACAUAA
Species: Homo sapiens
Database: miEAA, miRBase Seed family mature

microRNAs (1):
- hsa-miR-4803
